# metallopeptidase activity

Organism: Homo sapiens
Source: Harmonizome dataset GO Molecular Function Annotations 2023
Set type: molecular function
Association: gene-molecular function associations from curated gene annotations
Measurement: association by literature curation

Catalysis of the hydrolysis of peptide bonds by a mechanism in which water acts as a nucleophile, one or two metal ions hold the water molecule in place, and charged amino acid side chains are ligands for the metal ions. (Gene Ontology, GO_0008237)

Genes (125):
- ACE (angiotensin I converting enzyme)
- ACE2 (angiotensin converting enzyme 2)
- ADAM10 (ADAM metallopeptidase domain 10)
- ADAM11 (ADAM metallopeptidase domain 11)
- ADAM12 (ADAM metallopeptidase domain 12)
- ADAM15 (ADAM metallopeptidase domain 15)
- ADAM17 (ADAM metallopeptidase domain 17)
- ADAM19 (ADAM metallopeptidase domain 19)
- ADAM2 (ADAM metallopeptidase domain 2)
- ADAM20 (ADAM metallopeptidase domain 20)
- ADAM21 (ADAM metallopeptidase domain 21)
- ADAM22 (ADAM metallopeptidase domain 22)
- ADAM23 (ADAM metallopeptidase domain 23)
- ADAM28 (ADAM metallopeptidase domain 28)
- ADAM29 (ADAM metallopeptidase domain 29)
- ADAM30 (ADAM metallopeptidase domain 30)
- ADAM32 (ADAM metallopeptidase domain 32)
- ADAM33 (ADAM metallopeptidase domain 33)
- ADAM7 (ADAM metallopeptidase domain 7)
- ADAM8 (ADAM metallopeptidase domain 8)
- ADAM9 (ADAM metallopeptidase domain 9)
- ADAMDEC1 (ADAM like decysin 1)
- ADAMTS1 (ADAM metallopeptidase with thrombospondin type 1 motif 1)
- ADAMTS10 (ADAM metallopeptidase with thrombospondin type 1 motif 10)
- ADAMTS12 (ADAM metallopeptidase with thrombospondin type 1 motif 12)
- ADAMTS13 (ADAM metallopeptidase with thrombospondin type 1 motif 13)
- ADAMTS14 (ADAM metallopeptidase with thrombospondin type 1 motif 14)
- ADAMTS15 (ADAM metallopeptidase with thrombospondin type 1 motif 15)
- ADAMTS16 (ADAM metallopeptidase with thrombospondin type 1 motif 16)
- ADAMTS17 (ADAM metallopeptidase with thrombospondin type 1 motif 17)
- ADAMTS18 (ADAM metallopeptidase with thrombospondin type 1 motif 18)
- ADAMTS19 (ADAM metallopeptidase with thrombospondin type 1 motif 19)
- ADAMTS2 (ADAM metallopeptidase with thrombospondin type 1 motif 2)
- ADAMTS20 (ADAM metallopeptidase with thrombospondin type 1 motif 20)
- ADAMTS3 (ADAM metallopeptidase with thrombospondin type 1 motif 3)
- ADAMTS4 (ADAM metallopeptidase with thrombospondin type 1 motif 4)
- ADAMTS5 (ADAM metallopeptidase with thrombospondin type 1 motif 5)
- ADAMTS6 (ADAM metallopeptidase with thrombospondin type 1 motif 6)
- ADAMTS7 (ADAM metallopeptidase with thrombospondin type 1 motif 7)
- ADAMTS8 (ADAM metallopeptidase with thrombospondin type 1 motif 8)
- ADAMTS9 (ADAM metallopeptidase with thrombospondin type 1 motif 9)
- ADAMTSL2 (ADAMTS like 2)
- AFG3L2 (AFG3 like matrix AAA peptidase subunit 2)
- ANPEP (alanyl aminopeptidase, membrane)
- ASTL (astacin like metalloendopeptidase)
- BMP1 (bone morphogenetic protein 1)
- CHMP1A (charged multivesicular body protein 1A)
- CLCA1 (chloride channel accessory 1)
- CLCA2 (chloride channel accessory 2)
- CLCA3P (chloride channel accessory 3, pseudogene)
- CLCA4 (chloride channel accessory 4)
- COPS5 (COP9 signalosome subunit 5)
- COPS6 (COP9 signalosome subunit 6)
- CXCR4 (C-X-C motif chemokine receptor 4)
- DEPDC1B (DEP domain containing 1B)
- DPEP1 (dipeptidase 1)
- ECE1 (endothelin converting enzyme 1)
- ECE2 (endothelin converting enzyme 2)
- ECEL1 (endothelin converting enzyme like 1)
- EEF1AKMT4-ECE2 (EEF1AKMT4-ECE2 readthrough)
- EIF3F (eukaryotic translation initiation factor 3 subunit F)
- EIF3H (eukaryotic translation initiation factor 3 subunit H)
- ERAP1 (endoplasmic reticulum aminopeptidase 1)
- ERAP2 (endoplasmic reticulum aminopeptidase 2)
- IDE (insulin degrading enzyme)
- KEL (Kell metallo-endopeptidase (Kell blood group))
- KLK7 (kallikrein related peptidase 7)
- LNPEP (leucyl and cystinyl aminopeptidase)
- MBTPS2 (membrane bound transcription factor peptidase, site 2)
- MEP1A (meprin A subunit alpha)
- MEP1B (meprin A subunit beta)
- METAP1 (methionyl aminopeptidase 1)
- METAP1D (methionyl aminopeptidase type 1D, mitochondrial)
- METAP2 (methionyl aminopeptidase 2)
- MIPEP (mitochondrial intermediate peptidase)
- MME (membrane metalloendopeptidase)
- MMEL1 (membrane metalloendopeptidase like 1)
- MMP1 (matrix metallopeptidase 1)
- MMP10 (matrix metallopeptidase 10)
- MMP11 (matrix metallopeptidase 11)
- MMP12 (matrix metallopeptidase 12)
- MMP13 (matrix metallopeptidase 13)
- MMP14 (matrix metallopeptidase 14)
- MMP15 (matrix metallopeptidase 15)
- MMP16 (matrix metallopeptidase 16)
- MMP17 (matrix metallopeptidase 17)
- MMP19 (matrix metallopeptidase 19)
- MMP2 (matrix metallopeptidase 2)
- MMP20 (matrix metallopeptidase 20)
- MMP23A (matrix metallopeptidase 23A (pseudogene))
- MMP23B (matrix metallopeptidase 23B)
- MMP24 (matrix metallopeptidase 24)
- MMP26 (matrix metallopeptidase 26)
- MMP27 (matrix metallopeptidase 27)
- MMP28 (matrix metallopeptidase 28)
- MMP3 (matrix metallopeptidase 3)
- MMP7 (matrix metallopeptidase 7)
- MMP8 (matrix metallopeptidase 8)
- MMP9 (matrix metallopeptidase 9)
- MPND (MPN domain containing)
- MYSM1 (Myb like, SWIRM and MPN domains 1)
- NLN (neurolysin)
- NRDC (nardilysin convertase)
- NUDT16 (nudix hydrolase 16)
- OMA1 (OMA1 zinc metallopeptidase)
- PAPPA (pappalysin 1)
- PAPPA2 (pappalysin 2)
- PHEX (phosphate regulating endopeptidase X-linked)
- PITRM1 (pitrilysin metallopeptidase 1)
- PMPCB (peptidase, mitochondrial processing subunit beta)
- PRPF8 (pre-mRNA processing factor 8)
- PRSS2 (serine protease 2)
- PSMD14 (proteasome 26S subunit, non-ATPase 14)
- PSMD7 (proteasome 26S subunit, non-ATPase 7)
- RCE1 (Ras converting CAAX endopeptidase 1)
- RNPEP (arginyl aminopeptidase)
- SPG7 (SPG7 matrix AAA peptidase subunit, paraplegin)
- SPRTN (SprT-like N-terminal domain)
- THOP1 (thimet oligopeptidase 1)
- TLL1 (tolloid like 1)
- TLL2 (tolloid like 2)
- TMPRSS6 (transmembrane serine protease 6)
- TRABD2A (TraB domain containing 2A)
- TRABD2B (TraB domain containing 2B)
- ZMPSTE24 (zinc metallopeptidase STE24)

Link: http://amigo.geneontology.org/amigo/term/GO:0008237
